plastid nucleoid
Arabidopsis thaliana, Gene Ontology annotations

The region of a plastid to which the DNA is confined.

Identifier: GO:0042646
Parent terms: is a nucleoid; is a intracellular membraneless organelle; part of plastid stroma
Child terms with annotated genes: chloroplast nucleoid (60)
Aspect: cellular component
Evidence codes: IDA direct assay

Genes annotated directly (8):
- RAP (RAP): located in, IDA PMID:24585838
- PRIN2 (Serine/Threonine-kinase): located in, IDA PMID:22211401
- AT2G34620 (Mitochondrial transcription termination factor family protein): located in, IDA PMID:28769941
- AT4G09620 (Mitochondrial transcription termination factor family protein): located in, IDA PMID:28769941
- MFP1 (MAR binding filament-like protein 1): located in, IDA PMID:12930969
- FSD3 (Fe superoxide dismutase 3): located in, IDA PMID:18996978
- AT1G17160 (pfkB-like carbohydrate kinase family protein): located in, IDA PMID:27601466
- AT3G18870 (Mitochondrial transcription termination factor family protein): located in, IDA PMID:28769941

Further genes annotated to more specific terms (55):
- GYRB1 (DNA gyrase subunit B)
- PTAC4 (plastid transcriptionally active 4)
- PTAC15 (plastid transcriptionally active 15)
- WHY3 (ssDNA-binding transcriptional regulator)
- ARP (apurinic endonuclease-redox protein)
- rpoA (RNA polymerase alpha subunit)
- HSP21 (heat shock protein 21)
- AT3G13120 (Ribosomal protein S10p/S20e family protein)
- PSI-P (photosystem I P subunit)
- EMB3114 (Mitochondrial transcription termination factor family protein)
- PTAC14 (plastid transcriptionally active 14)
- UVR3 (DNA photolyase family protein)
- NTH2 (endonuclease III 2)
- PTAC16 (plastid transcriptionally active 16)
- PDE312 (Nucleic acid-binding, OB-fold-like protein)
- PTAC6 (plastid transcriptionally active 6)
- ATNTH1 (DNA glycosylase superfamily protein)
- TRX z (Thioredoxin z)
- PTAC7 (plastid transcriptionally active7)
- rps3 (ribosomal protein S3)
- AT5G42310 (Pentatricopeptide repeat (PPR-like) superfamily protein)
- AT5G65220 (Ribosomal L29 family protein)
- FSD2 (Fe superoxide dismutase 2)
- PTAC17 (plastid transcriptionally active 17)
- AT2G26840 (MutS2)
- rpoC1 (RNA polymerase beta' subunit)
- GYRA (DNA GYRASE A)
- FLN2 (fructokinase-like protein)
- PTAC9 (plastid transcriptionally active 9)
- MURE (ALBINO OR PALE-GREEN 13)
- MRL7 (polyadenylate-binding protein 2-binding protein)
- AT3G19810 (BTB/POZ domain protein, putative (DUF177))
- FLN1 (fructokinase-like 1)
- MEE40 (Pentatricopeptide repeat (PPR) superfamily protein)
- SIR (sulfite reductase)
- AT5G66470 (GTP-binding protein Era-like protein)
- AT3G12930 (Lojap-related protein)
- RABE1b (RAB GTPase homolog E1B)
- RPL12-A (ribosomal protein L12-A)
- PTAC13 (plastid transcriptionally active 13)
- rpoC2 (RNA polymerase beta'' subunit)
- PTAC3 (plastid transcriptionally active 3)
- PAC (pale cress protein (PAC))
- PTAC12 (plastid transcriptionally active 12)
- rpoB (RNA polymerase beta subunit)
- AT5G08720 (polyketide cyclase/dehydrase/lipid transporter)
- BPG2 (P-loop containing nucleoside triphosphate hydrolases superfamily protein)
- WHY1 (ssDNA-binding transcriptional regulator)
- PTAC5 (plastid transcriptionally active 5)
- FSD1 (Fe superoxide dismutase 1)
- PTAC2 (plastid transcriptionally active 2)
- PTAC18 (plastid transcriptionally active 18)
- AT3G43910 (MutS2)
- POLGAMMA1 (polymerase gamma 1)
- AT5G48470 (uncharacterized protein)
